# Lymphangiectasis

Organism: Homo sapiens
Source: Enrichr library Rare Diseases AutoRIF Gene Lists
Set type: genes associated with a disease
Resource: https://amp.pharm.mssm.edu/geneshot/

Genes (97):
ACTA1 ACTA2 ADAMTS3 AFP ALB APOB APP BAD BCR C2 C3 CAD CALCRL CAST CCBE1 CD27 CD34 CD4 CD40 CD68 CD69 CFTR CYP1A1 CYP1A2 DAP
DCHS1 EGF EGR1 EPHB4 FAS FAT4 FGFR3 FLT4 FOXC2 FRY GAL GALT GAN GEM GLA HGF IDE ITCH KIT KL KRAS KY LCT LUM LYVE1
MAK MAL MARCO MARS1 MEFV MLH1 MSC MSN MTM1 MTOR NODAL NOS1 NOS3 NRAS NUCLEOLIN PALM PCNA PDPN PGP PIEZO1 PIK3R1 POLE POLL PPL PROX1
PTER PTPN11 PTS RAF1 RBCK1 RELN REN RHO RNF31 SACS SCGB1A1 SHOC2 SOS1 SOX18 STRADA TJP1 TNF TSC2 VCP VEGFA VEGFC WNT5A
